microRNA set: regulation of GABA-A receptor activity (GO:0106040)
Species: Mus musculus
Database: miEAA, GO Annotations indirect mature

microRNAs (9):
- mmu-miR-34a-5p
- mmu-miR-34b-5p
- mmu-miR-34c-5p
- mmu-miR-425-5p
- mmu-miR-449a-5p
- mmu-miR-449b
- mmu-miR-449c-5p
- mmu-miR-709
- mmu-miR-758-3p
